Set: premature suture closure
Species: Mus musculus (genes given as human orthologs)
Database: Harmonizome dataset MPO Gene-Phenotype Associations
Link: http://www.informatics.jax.org/searches/Phat.cgi?id=MP:0000081
Set type: phenotype
Association: gene-phenotype associations from phenotyping studies of knockout mice
Measurement: association by various assays depending on phenotype

Genes (11):
FGFR2, FGFR1, HDAC4, AXIN2, THRB, DUSP6, TGFBR1, GLI3, FREM1, TWIST1, ERF
